Gene set: SNGM
Species: Homo sapiens
Database: Harmonizome dataset CCLE Cell Line Gene Mutation Profiles
Set type: cell line
Association: gene-cell line associations by mutation of gene in cell line
Measurement: gene mutation by hybrid capture sequencing

Genes (320):
TNK2, IGF1R, STK25, CCR5, POLG, ELK1, ATP10A, TLR4, TFR2, ABL2, AKAP9, MAST4, MYH9, ABI1, EIF3H, SBK2, EGF, NCOA2, CDK18, SPEN, TNN, VEGFC, GMPS, SEPTIN6, ZNF668,
CIT, ALS2, RIMS2, CSK, MAMDC4, PKN2, CYP17A1, BCAR1, ARID1A, RBL2, ACVR1B, EWSR1, MAP3K7, BIRC3, RPL22, NIPBL, NEK3, SIK2, LRP2, JUN, WNK1, UBE3B, PIK3R4, PRKCA, SCYL2,
MYH1, CERT1, AFF1, MAPK7, TOP2B, MAP3K14, WEE2, PAK1, UBE2O, LMNA, TGFBR2, TP63, MAP3K6, ACOXL, CASP1, GUCY2C, PDGFRA, CDK5, MYLK, KSR2, PAPPA, CYP2B6, NEK9, GRIA3, SETDB1,
FBN2, TEX14, SMG1, RIPK2, ALPK3, PTK2B, PLK3, MTOR, HERC2, FANCA, ATR, FES, NOS2, RAG1, CHD1, CDC42BPA, MSH6, MUTYH, ATRX, MAP2K1, CTNNB1, TESK2, CNTN5, FANCG, PRKDC,
TCEA1, HMMR, CASK, MAP3K19, FLT4, AURKC, HLF, GPR119, BCL9, ITIH6, FLNA, CIC, FANCD2, ITGB4, TEC, MED13L, MLKL, DUSP6, BRSK2, BRD4, RRM2, CARD14, NPR1, RB1, FLNB,
POU2AF1, HSP90AB1, MKNK1, ROR1, FLI1, TFDP1, BCR, RECQL4, EPHA4, SMARCA4, PRP4K, NLRP3, GRB2, TMEM74, LMTK3, KRAS, NRK, FANCF, NCOA3, STK31, LAMA1, CDK16, PDE4DIP, CARD11, LRRC2,
CDKL4, MAP3K5, JARID2, PIK3CA, MRE11, ING1, STK36, RALGDS, DYRK2, PDCD1, MAPK3, NUMA1, EIF4A1, FZD1, VCPIP1, NFATC1, PRAG1, TMEM200A, LMTK2, AIFM3, AAK1, ITPR2, TSC1, DDX6, CLTCL1,
NLRP6, FMN2, LRP1, TRPS1, NUP214, DBF4, FLNC, CCNG1, NR1H2, NFKB1, BCKDK, COL18A1, ELAVL1, ETV1, ILK, EIF4G1, BRIP1, ARHGEF10, CDH3, HMGA2, NAV3, FGFR3, NOVA1, RANBP9, SIK1,
AIFM1, MYO3B, PPP3CB, RNASEL, BIRC6, ADAM28, TRIO, PI4KB, DYRK1A, MCL1, RUNX2, GUCY2F, MTMR11, TRRAP, REM1, TG, STIL, CSF3, TNRC6B, SHC1, ERC1, WBP4, EIF4A2, ARHGAP29, NEDD9,
PMS1, APAF1, HDAC2, WRN, APC, PTEN, TTN, ZNF423, THBS3, ADAMTS18, MAPKAPK3, LRRK2, MAML2, ERCC6, AKAP12, MLLT3, BRD3, CHD9, ZBTB16, TGFBR1, ADAMTS2, MSH3, NCAM1, CREBBP, RAPGEF2,
MAP3K3, DNAH8, MAP3K4, NPAT, PPM1E, NFKBIA, CSF1R, STAR, DDR2, HNF1A, SH3GL1, RIF1, CCNT1, EPHA6, AKT3, RELA, BICRA, CSPG4, PAX3, MAPK10, PCM1, NUTM1, CSNK1A1L, CREB3L2, SIRT1,
NFIA, CSPP1, PKN1, FN1, CNTRL, TPM3, TNKS2, DFFB, PPP1R3A, MAP4K4, F8, OBSCN, PKHD1, SRPK2, ADGRG4, GLI3, ROBO2, PI4K2B, KLK7, COQ8A, DIP2C, NIN, URB2, HGF, NPRL2,
TWF2, CDK13, TRAF2, BAP1, LRP1B, DICER1, ULK2, GRK4, BAX, CIITA, NSD1, CAD, RGL2, RPTOR, TAF15, MAPK4, CYLD, ADAM32, MAPK8IP2, MAML3
